# UUUCUAG

Organism: Arabidopsis thaliana
Source: miEAA, miRBase Seed family mature

microRNAs (1):
- ath-miR841a-3p
